# CREBBP (CREB binding lysine acetyltransferase) (part 2 of 6)

Organism: Homo sapiens
Source: GTRD 20.06
Method: at least one ChIP-seq meta-cluster of the factor in the promoter, -1000 to +100 bp from the transcription start site

Bound genes, continued:
CEP192, YJU2, CMC1P2, ZNF169, MMAB, SIK3, TMEM140, ENSG00000270136, AIM2, TRBV29OR9-2, DIP2C, CYB5R2, GARS1P1, LDB1, GSTO1, RNF121, LINC02366, COQ3, PLK2, ENSG00000248503, MTIF2, RASA1, EXT1, PHOSPHO1, AIMP1,
ENSG00000224614, AARSD1, KTI12, TMEM131L, CSNK1G3, ENSG00000272086, STAG1, HDHD5-AS1, MAPK6-DT, LINC01757, MPV17L2, ENSG00000243243, LINC02391, PYCR2, P2RY8, OSR2, LNP1, ENSG00000272916, PMS1, NPRL3, ENSG00000258777, ZNF395, CAPN2, CTSZ, AHCTF1,
ATP2B2, ZNF816, ENSG00000258384, TOGARAM1, SLX4IP, F8, GRK3-AS1, HBP1, LINC01852, DHX29, DCDC1, NTMT1, FBN3, FHL1, PLBD1, DLGAP4, BMS1P4-AGAP5, PRICKLE2-AS3, ENSG00000283619, UFD1, ENSG00000280050, ENSG00000258711, STAT3, VPS8, MRPL19,
GARRE1, TRIM44, LAMTOR3, ATF6B, SAV1, VAV1, YBX1, TOB1-AS1, CPSF6, ZNF630, TPM4, UBE4B, AC106886.3, ENSG00000269533, CCHCR1, ENSG00000258655, MTND4P3, DNAAF1, LINC01126, ENSG00000228236, ENSG00000228265, RN7SKP134, AGPAT4, GIN1, ENSG00000276116,
PTGER4, CCDC136, ZNF37BP, ENSG00000259707, PICALM, LENG8-AS1, GMPPA, RNF130, MEGF9, ABHD16A, ENSG00000233975, AC010542.2, TRG-AS1, ENSG00000272502, MCOLN2, FABP4, AP000347.2, IPO7, CCDC13-AS2, VIRMA-DT, R3HDM1, TSSK6, GRHL3, PHB1, TIAM2,
FOSB, KRIT1, RLF, ENSG00000234811, AL121829.2, FNDC3B, UBE3C, NOL3, TRIM34, TAGLN, DUSP28, THUMPD3, ENSG00000255760, SAMHD1, EMB, TTC7A, CHMP6, ENSG00000279907, ZNF34, SLCO4A1, TSPAN31, AL118558.3, RPAP2, CDC16, ENSG00000259687,
AC011243.1, UQCRB, MYCBP2, TMEM14A, AL139288.1, BX649601.1, SLC35H1, LDAF1, DNAH10, AC018761.3, PDCL, SEC11C, YES1, BAG3, H3C11, ATG12, H2AC10P, PCK2, EXD1, CHILL1, KCTD7, AL031733.2, AL023803.3, ENSG00000156273, ENSG00000269921,
ENSG00000231770, MAP1LC3A, MALAT1, WDR26, TACC2, LRCH4, CD33, MT-CO2, DAW1, TRIM26, MCUR1, ENSG00000259084, AGO2, DDX17, SORBS1, RNU6-1081P, COMMD4, FAM221A, IBTK, RNH1, LINC03033, EDEM2, ANKRD17, TAF6, C6orf89,
AC011773.1, ZRANB2-DT, C1orf53, UBE2V1, NDUFA2, TNFRSF10D, DGKE, POLD3, JAZF1, AC116366.1, GCH1, ENSG00000260774, SNRPG, CCT2, P2RX7, SLC9A1, PRKCI, SWAP70, TBC1D22B, DUSP4, CDS1, DYNC1I2, AP001625.2, RN7SL653P, VIRMA,
TTC39A-AS1, SNAI3-AS1, NDC80, DCLRE1B, NUCB2, FLNA, GOLGA3, MIR320A, BOLA3, RIN1, ENSG00000229766, GPR132, MICU2, LINC01152, SCN4A, SPATA13-AS1, MITF, CENPX, GPATCH2L, PREP, RIPK3, ZC3H4, TXNDC12, RARG, VPS29,
TREML4, RAB18, AL161937.1, SELENOOLP, RIBC2, ITPR1, SMARCAL1, PRDM11, TIAM1, AP003419.3, CENPS, TFAP4, PLOD2, KANK1, AC005703.1, NARF-AS2, ZNF91, ENSG00000224465, MBD1, TMEM106B, PIPOX, KRTAP1-5, CSGALNACT2-DT, IL6R-AS1, PRKCE,
ASB7, AP000692.2, BX284668.6, ARFGAP3, TPD52, ENSG00000229647, SELENOM, TBC1D10C, ENSG00000240063, SAP30BP, CD101-AS1, AC068389.2, ITGA7, NSRP1, TPM1, PPP1R3C, UBAC1, GORAB, FAM220A, SLC2A9, ZNF790-AS1, FANCG, CDC26, EEF1D, AL691459.1,
COX17, MRPL34, MAGEF1, SYNRG, SLC35A4, STOM, EIF2AK3, PIKFYVE, ASB16-AS1, RN7SK, ITGAL, AL512506.1, AC092611.2, AKAP11, HACD1, MAN2B1, ENSG00000242073, CTPS2, SLC38A10, TPST2, RAD23B, PPP1R36, ENSG00000257135, SEMA6B, C12orf74,
FHL1P1, CCL11, PMM1, AP002008.1, TSR3, ARFIP2, IFI44, PHF7, AC025766.1, ERG, ENSG00000254929, TEX38, PDPR2P, ITGA5, RASGRP4, RPS13, POLR2F-AS1, NRXN2, PDCD10, ANKRD13A, TRGV3, CCL26, DHX15, CD200R1L, ENSG00000279320,
KIFBP, SRCAP, DHX58, GTF2F1, PPAT, DIS3L2, TRMO, SPRTN, ENSG00000233974, PHPT1, MIR548C, S100A16, JUND, MT2A, MSANTD4, TBC1D9, AC011498.1, ENSG00000233038, GIHCG, NUDT14, PTPN11, MAD2L1, CCDC47, MMP25, HAND2,
DZIP3, NUMA1, ENSG00000272410, AL137026.1, CLN8-AS1, STMN3, ZNF507, H2BC16P, DDX39A, TMSB4X, PRMT1, YEATS2, SAILR, ECM1, MIR2117HG, UROS, SDR39U1, HELLS, B2M, SAMSN1, AC015849.4, ENSG00000261220, EPN3, HMGB2, C1GALT1,
IL1A, HIC1, ELOA, CYP4V2, ZNF804A, LINC02280, MINDY3, CFAP410, SLC25A32, CAMK2D, FXYD6, ZNF263, C2CD2L, LINC01800, APH1A, ARHGEF10, PPM1A, ENSG00000234281, RPL35AP17, AC074032.1, HSD17B12, EXOC6, B4GALNT1, HSPH1, F3,
CDKN2B-AS1, MRPS34, METTL4, ENSG00000106540, EIF4ENIF1, RIMOC1, TSSK3, ZNF274, ENSG00000260908, ENSG00000151327, GGH, HROB, EPG5, ZNF787, AL354892.1, CCDC134, ACAP3, TRIM35, LOC124904686, ENSG00000255921, MAP2K5-DT, IGHMBP2, DENND6A, RNU7-1, SEPHS1,
ACAD11, HMGN2, ENSG00000275785, TAMALIN, TSGA10, ENSG00000261832, PBX3, AC078846.1, IFT57, FPGT, LCN15, RDH10, ENSG00000251508, CSK, NUBPL, ZNF367, IGKV5-2, NOL9, ALYREF, SNX30-DT, ENSG00000226329, SPEF2, SPDL1, CD276, AL031665.2,
GCN1, PLAAT4, ENSG00000223804, PRDX1, HIPK3, PDCL3, DCN, LOC105369908, AC027682.4, FDX1, HABP4, AF127936.1, CXCR4, CTBS, TLE3, AP1AR, KANSL1-AS1, RITA1, ALCAM, NIPA2, SCAF1, CDKN1B, CALHM2, SDR42E1, NMRK1,
FENDRR, EXO5, NKIRAS1, VN2R10P, CRELD2, SELENOF, DNAH5, MIR99AHG, PDXDC2P-NPIPB14P, TRIM33, SYVN1, WAPL-DT, COIL, MAFTRR, CAPRIN1, LINC01844, UQCRBP2, ENSG00000197943, C1R, STAT4, SPC24, LINC03052, MAB21L3, LINC01606, HMGCS1,
ZC3H7B, ZXDB, ERG28, ACTR10, MIR4487, SRPK2, IRAK3, WNT10A, SGIP1, ERCC6, FCRL1, USHBP1, USP8, FBXO10, RIPK1, MRNIP, AC003986.2, DEAF1, EML5, PTX3, TGIF2, LIG4, COG4, HAUS6, FAM193A,
ENSG00000256720, PER2, RNU1-108P, ENSG00000228404, PHACTR1, LINC01053, USP22, ENSG00000238287, ENSG00000260874, H4C11, CTDSP1, TMEM240, ITPRIP, LAMTOR2, TSNAXIP1, UBC, MCFD2, ENSG00000214439, OGT, SCAMP5, TMEM115, PER1, ENSG00000119812, RNA5SP42, AL391863.2,
BDNF, ENSG00000233858, ENC1, UBXN1, BRWD3, ADAM22, EXOSC9, TMEM268, CD163L1, ZNF331, ENSG00000256825, MAMLD1, TICRR, GALNT6, SIGLEC10, TMPRSS3, DNAJB4, ERICH6-AS1, TDG, TMEM163, MIR5188, PIK3CG, ENSG00000259717, MCF2L, DENND2B,
AL135787.1, GTF2A1, ZNF416, AC015795.1, OLR1, DERL2, MAP4, NABP1, ENSG00000244301, PRSS36, GTSE1, TSPAN4, ZFP36L1, LIPT2, ENSG00000234816, SLC25A53, EIF2B2, AKT1, FAM76B, IFIT2, AL135905.1, TEKT1, TLR7, SDCBP2, CENPA,
DACH2, ATP1B3, AFTPH, RSAD2, AC012368.1, THRA, SLC17A5, CNPY2, MYC, H2BC15, NUDT15, TIGD3, ZNF705A, RGMB-AS1, NOP53, HEATR5A-DT, MAPRE1, MANSC1, AL357054.4, COX7CP3, SCN7A, ENSG00000256591, LARP7, IMMP2L, ADGRA3,
TRERF1, NUPR1, AMPD2, ITSN1, RPAP3, GRK2, NOL7, PACSIN1, AC004908.2, HS3ST3B1, IL12RB1, COX16, AL645939.4, NUP35, ATG4A, PPIAP51, FGFR1OP2, PTPN22, RPL32P23, LOC105372295, ABCF3, CFAP20DC, KCNE1, SBNO2, AC026726.1,
RRAGC, NDUFB1, PARVA, EPRS1, ENSG00000203441, WRNIP1, CHMP4B, SNRPA1-DT, AF129075.2, SLC4A7, SLC27A3, AL133481.1, ZC4H2, ATP5MK, CUEDC2, MIR1238, HNRNPH1, LOC283683, MGLL, LMNB1-DT, COL4A2, RB1-DT, WDR62, PAPOLG, ARL2BP,
RNU12, LOC100128093, MIGA2, OLFML2A, PCOLCE, FBXL2, RALY, ENSG00000111850, ACTR8, DRAM1-AS1, IAH1, ARHGAP45, ENSG00000236936, ENSG00000250640, TMEM67, INTS7, AP001062.2, LIN7C, AC092279.1, RBX1, BLOC1S1, TECPR2, ENSG00000258900, C14orf119, ENSG00000225806,
ENSG00000257839, ATP23, LINC02709, FAM86EP, SLC24A1, ENSG00000232504, SEMA3B, ZNF107, ENSG00000273047, ENSG00000259753, ENSG00000248909, ITIH1, RN7SKP114, MIR193A, ATG101, MGAT2, NSUN4, ERCC3, TOLLIP-DT, SYT5, TYMS, GEMIN2, AJUBA, MARS1, SRF,
AC108463.2, SLC30A6-DT, RPS4X, VPS25, ATOX1, RWDD4, TMEM127, PSMC5, GLDN, ENSG00000188185, ENSG00000234703, ENSG00000260992, PGAM5, C1QTNF7, DBF4B, RASSF5, ENSG00000204894, CNBD2, ETV2, IGFLR1, THAP6, C3orf86P, GNPAT, ZFP41, ALG5,
RAD51-AS1, AL157373.2, AP3D1, ZGPAT, AL359715.2, CASP8, SLC36A4, ENSG00000228175, RPL22L1, MAP3K10, TRIP4, PRPSAP2, HPS4, CYB5D1, OTULINL, ENSG00000271779, SIRPB2, ENSG00000254427, ENSG00000253445, ADARB1, NPAS1, NFKBIB, ENSG00000225506, ZNF354B, PRDM15,
ENSG00000275033, NDC1, ZNF180, DBI, THADA, FKBP2, ADK, MCU, LOC112268136, UMODL1, SPINT1-AS1, PYCR3, LOC105369147, OR10AA1P, ENSG00000256982, POMGNT1, GATM, SYK, POLM, LY75-CD302, F11R, PABPN1, BMS1P4, TYRP1, WNT2B,
NAB1, LINC01775, ENSG00000253695, RSBN1, CCL19, BDP1, TSNARE1, ENSG00000246263, TOX4, PRKRA, HES1, LCP1, ARF3, DNTTIP2, AL359636.1, ENSG00000226200, ENSG00000279362, RBM12, SOAT1, ASTN2, TSPEAR-AS1, GON7, KAT6A, ZFAND2A, FRG1-DT,
ENSG00000263809, FBXO16, PSMC3IP, UBQLN2, ENSG00000283590, ENSG00000232912, TMX2-CTNND1, FGL2, CCDC14, PLA2G7, ENSG00000269590, MLXIPL, PTCH2, ATR, TM4SF19, ENSG00000283580, ZNF84, MED12, ENSG00000264662, ARHGAP5, RPL3, SARNP, KRT18P17, CENPP, AC005786.2,
IQCK, MIR1343, NANS, PRMT7, CSNK2A1, HLA-DMA, SFT2D2, KLRK1, HNF1B, ENSG00000247199, SIRT6, RBM19, ERV3-1, ENSG00000262633, STT3A, SSBP3, ENSG00000271707, ZNF442, HEXIM1, ENSG00000274605, BLACE, GDPGP1, ZDHHC5, PSIP1, PIERCE1,
FBXW7, KCP, IPO13, NEFM, LINC01480, PMPCB, CCND1, TMED3, ENSG00000248693, BTNL9, HNRNPA1, ENSG00000226819, NKTR, Z82244.2, WDFY2, LINC02644, ATXN7, ENSG00000217801, ECT2L, LINC02022, MXD4, STX4, UQCC4, NAPB, H3C4,
TMEM184B-AS1, MRPL46, SFXN4, DYNC1LI2-DT, TRIP12, TNIP1, ZNF45, IL6, FABP6, LINC01589, TP53I11, SLC44A1, MTMR9LP, LINC01016, KIF2A, GPM6A, NDUFA6, SLC26A8, ENSG00000259838, LOC101927702, PTGES3, LOC124903372, RBFA, PPIL2, ENSG00000263627,
MELTF-AS1, AC090607.5, OBSL1, LOC101927588, HAUS8, MKS1, FECH, MCOLN1, ARAP2, ADAM12, ZNF460-AS1, FBXL8, RABGAP1, RC3H2, GHET1, PTPRM, GAK, ZBED5, DUX4L26, TRAJ55, MRPL16, CENPO, MYO1E, AC005618.1, ZFAND6,
C11orf96, FHIP1A, AC134772.1, GSDMD, LOC124904666, CYC1, SNF8, ENSG00000279119, ATP13A4, RAB3GAP1, SSC4D, PTPRK, MIR933, NELFB, TRIP13, MEGF6, TAP2, RAC3, SUGT1P1, PGBD4, ZMYM1, M6PR, ENSG00000223485, CCDC97, ITGA2-AS1,
PFN1, SIN3B, STYX, ENSG00000224607, ENSG00000263917, SMAD4, PRMT2IP, CCDC174, ADAM11, AP5S1, SOS1, PGRMC2, LINC02090, MIRLET7A1HG, LYPLAL1, UGDH, PRSS12, SEC22C, LOC124900217, SNAPC2, ENSG00000280221, RMDN2, C11orf98P3, NICN1, ENSG00000271538,
CBFA2T2, DPY19L3-DT, AC008875.1, TNNT2, CSGALNACT2, PTH2R, ARMC6, TTI1, KATNA1, NAXD, ENSG00000230769, ZNF213-AS1, BASP1-AS1, AC099567.1, PATL2, SFMBT1, TRMT13, PPP4C, SNHG12, SNHG25, SMPD2, THRB, SBNO1, ENSG00000275103, DPY19L3,
STEEP1, AC096920.1, GXYLT2, CRYBB1, H2BC8, COQ8B, AC005520.5, MTX2, RRP7BP, TMEM45B, SPIRE2, PDCD5, ATP6V1A, EEFSEC, OCEL1, RGS2, TM9SF2, FBXO45, GATC, BCL2L1, ATAD3A, RBBP8, AL136131.2, ARHGDIB, CEMIP2,
ZNF251, SERPINA9, EEF1A1, H2AX, EIF3L, HSP90B1, MAML2, RTEL1-TNFRSF6B, USP13, ELP1, MRPL11, RAB5B, ENSG00000249334, SORD, SRP14, SSRP1, PACSIN2, RACK1, RHOXF1-AS1, THYN1, AC002558.3, LRIG3, AP4S1, KRABD5, TMX4,
TRAM2, ATE1, SLC12A4, SLC9B1, GCLM, SIT1, HECTD3, LGALS2, ENSG00000264148, EXT2, DCAF15, CAPRIN2, ILRUN-AS1, DAB1, NPC1, MACO1, ENSG00000267676, TMPRSS9, FAM167A, RPL23AP79, RRP9, OTUD5, CAPG, TOR1AIP2, KIFC1,
TRAJ41, DDX41, PLA2G6, MLLT11, TIALD, TRIB1, SYNE1, SLC25A29, AC090630.1, INPP5K, LINC-PINT, HNRNPR, AL133396.2, LZIC, MED10, ENSG00000213888, CLASRP, WDR90, SV2A, SCN8A, LOC101927690, ENSG00000250770, ENSG00000273537, ZMYM3, RSF1,
DHDDS, KMT5B, ENSG00000272894, SLC27A2, RACK1P2, TREH, CHD8, H3C1, AGFG1, ENSG00000253330, HECW2, SMAD1, HAUS2, ADCY7, CBR1, AQR, THG1L, MEMO1, ZMYND8, ENSG00000279909, TMEM98, TUBGCP3, FAM227A, AGPAT5, TTC39C-AS1,
TBC1D23, CCDC38, RN7SL363P, CCSER1, AC008522.1, DUSP12, ENSG00000214900, TMEM17, ENSG00000223473, CDK12, TMEM37, MRPL22, IL38, ENSG00000259784, SNORD93, ENSG00000279283, MECOM, UBE2E1, EIF2S1, C1orf54, LOC105375614, PHKA2, KAZALD1, C6orf52, RN7SL704P,
ATP2C1, SPACA5, ATOSA, TMEM14B, EML4-AS1, KCNMB3, MRPL45, TRA2B, KLHDC7B-DT, AL645608.1, MSH5-SAPCD1, CLEC20A, PEX2, SNORC, SIRLNT, ENSG00000258224, RPS26, TSPAN15, HMGXB3, PCSK7, SPTLC2, DIABLO, ENSG00000176882, ENSG00000275646, NOB1,
GTF3C3, ENSG00000270419, ENSG00000258653, SRP14-DT, GNA13, NUMBL, POLR1HASP, STAT2, TMEM147-AS1, NUP85, STX6, ENSG00000254887, RBM27, ZDHHC18, LOC105376219, CARHSP1-DT, LIG1, ARHGAP9, GXYLT1, FAHD1, GTF2E2, INTS6, NFATC1, ABCA15P, MACC1,
PRPF19, INPP5B, DUX4, ITGAX, G6PD, SEPTIN9, FOXD3, MICAL2, SGSH, PRPF40A, CYP1B1, SEPTIN7P2, RPS20P29, TSEN34, EEF2KMT, ATP5MC3, H2BC6, ALKBH3-AS1, COPS9, TMEM230, BCL2, RPL36AL, ATP8B3, COL12A1, ENSG00000278077,
ITPRID2, ENSG00000270024, LINC02739, INVS, MAP3K9, NDUFA9, DNAL4, LOC124900361, CNTNAP2, ENSG00000116957, LOC105375070, CD63, ODAD3, CDKN2A, CFL1, MNDA, UNC13D, RASGRP2, ENSG00000254732, NUCKS1, TNC, EDNRA, ENSG00000261759, TPK1, RPL9P14,
MAPT, AC079447.1, SH2D5, SOD3, ACTR1B, MCM3AP, SNHG15, C9orf72, ENSG00000272969, PCDHGB1, MIRLET7A1, ENSG00000280893, DYNLRB2, PANK4, SNHG11, TMA7, ETFA, KRR1, GPD2, BEGAIN, MGST3, KDELR3, DAB2IP, TUBG1, DNASE1L3,
H1-3, MEGF8, Z97198.1, TSC2, SFPQ, NANOS1, MCPH1, ASB6, DCTPP1, ZNF174, CORO2A, BCAM, BROX, MNAT1, GNB3, AL121944.1, CDK7, JUN, IFNA2, ENSG00000239293, ENSG00000261575, AC010336.2, SGCE, ATL2, ITPR2,
ACSL1, PTH2, ENSG00000276388, PRRC2C, ATRX, KCNE3, ENSG00000214145, HOTAIRM1, SF1, MIDEAS, HOXA11-AS, AC024267.6, ENSG00000233081, RAD21-AS1, OSGEPL1-AS1, ENSG00000226942, ZNF337, AC007663.3, RASGRF1-AS1, NRL, CDC42EP3, BCCIP, NT5C2, RSAD1, CKS2,
IHH, ATP6V0C, MYBL1, PECAM1, HNF4G, FSBP, TNFSF18, GNAL, NFYA, ENSG00000253981, RPS6KB1, NT5C3A, AC083843.2, EFHC1, PSMA5, HSPB1, MYL6B-AS1, VPS37B, AC020922.4, SSU72-AS1, ENSG00000260007, FASN, AC131212.1, PSMC2, UBE2Q1,
EGF, COL27A1, RPL22, ASH1L, C6orf62, WDR4, UCN2, RBM12B-DT, HSP90B2P, TET3, KRI1, MIR4515, NPM1, KPNA7, ARHGAP15, YJU2B, Y_RNA, SLC31A1, TNFRSF21, AC111170.1, EML3, ENSG00000231304, AC010319.3, FBH1, ACER2,
LENG1, NFX1, MIR148A, LTN1, AK6, ZBTB11, LOC124904890, USP54, MTSS1, ITGAE, PIGB, DPCD, SDS, SNCAIP-AS3, DUS3L, AL133445.2, PRKG2-AS1, LOC100131496, ENSG00000272734, CCL4L2, C16orf95-DT, SH3GL1, TRMT10A, LOC780529, STN1,
KIF23-AS1, HELQ, IFTAP, CEP41, ENSG00000261427, NTPCR, RUVBL1, CUTA, MICALL2, ASPHD1, SLC39A1, TMEM50A, LSM14B, ZBTB18, CCR1, TANC1, SMG7, ANKRD54, AC112236.2, CNPPD1, RNF43, ARID1B, TMBIM6, RNU6-163P, AL672277.1,
ZC3H7A, POLL, GSTP1, AC008897.2, XXYLT1-AS2, AC002368.1, MIR4727, TESK2, GEMIN8, SLC4A8, HSPA2-AS1, LINC01431, AC007463.1, ENSG00000266969, BSG, FBXO48, MT-TR, GLB1, ENSG00000278050, AC005229.4, TET2, RIC1, SRPX2, AL662844.4, SNORD104,
GNPNAT1, NPLOC4, SRSF1, MIR4754, EIF1B, UBE2K, TUT7, MRPL39, METTL3, IKZF1, RSRC2, EBPL, ARSG, ACSS2, POFUT1, LOC100422225, LARS2, SLC35C1, H2AZ2-DT, RTN3, IFT52, ATP5F1D, TFAP2A, ENSG00000256407, SLF1,
DEPDC5, TMEM191C, CHRNG, ENSG00000240050, ENSG00000223725, NSMCE1-DT, MFHAS1, ANKRD37, CYS1, CCDC162P, KRT7-AS, ANKRD6, AC009133.2, ZYG11A, ENSG00000236751, SNORD58B, LINC02777, FMC1, ENSG00000256646, PDLIM2, ANKMY2, FRMD6, CFAP263, HSD17B4, SNORA73A,
ENSG00000272524, ADCK1, CAPZA2, TSSC4, SNHG28, TOR2A, PLCB4, FOXP4, GBX1, APIP, RNF19B, KDM6A, KLHL27, MT-ND5, ETNK1-DT, AQP11, H2AC17, SNX13, LINC02757, TCF3, APBB2, TADA2A, EGLN1, RPL21P88, REL-DT,
AC025287.2, CDC20, COPS4, AFF3, HNF4A, PUS7L, ENSG00000254728, RNVU1-26, LINC00513, TAF3, NFATC4, SP140L, JMJD4, EIF1, SUB1, LINC02285, LINC02843, ZNF503, C2orf92, HLA-B, TBX3, KIF9, LMNB1, ENSG00000100101, ZFP62,
AIFM1, SMYD3, FLJ30679, MAP2K2, DCAF8-DT, MGAT5, LY6G5C, WEE2-AS1, PFDN1, TMEM250, ENSG00000270876, ENSG00000276089, ACYP2, MAMDC2-AS1, RN7SL499P, SBF2-AS1, PRCC, ZNF318, ENSG00000261029, ZCCHC10, STAG3L3, TSPAN12, ITPKC, ELAPOR1, C1orf56,
IL10RB, B3GALT4, TPM3P9, ZUP1, CHI3L2, RBM14-RBM4, ICAM4, COX11, DGCR6L, RPP38, TRIM65, UBA2, AC139149.1, NCLN, PLEKHG1, SNHG26, PUS7, ABL1, LOC105372165, E4F1, TBC1D9B, C9orf163, ENSG00000272195, SC5D, ENSG00000260806,
HNRNPM, ZNF24, PSPH, CDK17, SUMF2, TP53INP1, MT-ATP6, SNORD1C, ENSG00000280154, TSC22D4, S100A11, ENSG00000228839, MRPS14, PROX1-AS1, COASY, LINC00964, MBNL1, PRCD, PCYOX1L, SLC30A4, ENSG00000245910, FOXJ1, ENSG00000280755, CRTAP, NDUFAF8,
HSPA6, CALM2, ENSG00000259319, NFE2L2, SUMO2, CCDC112, PRRG2, MAN1A2, GTSE1-DT, KIF1B, FMN1, ENSG00000203709, MT-ND1, ENSG00000272752, AC025423.1, SYAP1, PRKCB, SLC14A1, EGFR, BBS1, LOC124901582, NINJ2, MGAM2, ZNF611, DBT,
BAG4, Z98749.1, TSPAN33, TNFSF13, SLC2A4RG, PRDX5, BANP, RPL23A, ALG1, TMCO4, USP41P, MAGI3, SYS1-DBNDD2, ENSG00000259467, ENSG00000141979, CHRNA6, NEU4, IGHV5-78, LOC100420423, NDUFV2, ERGIC2, SEC24A, TNPO3, MIR3680-1, FLG-AS1,
MAF, JUNB, TUBGCP2, ENSG00000230337, MIR3928, MIR1249, BIRC3, SUN2, SF3A2, MAP2K3, CTPS1, FOXN3-AS1, WDR46, ACTL6B, SOCS3-DT, TIMM10B, FAM86C2P, GRM6, BMAL1, MIR4729, ENSG00000238077, AEN, SNORD27, USP3, LINC02525,
PML, FAM185A, AL731577.2, LYPD5, MRPS5, MYOM2, PTOV1-AS1, TAF10, ATP8A1, ZSWIM7, LOC100422399, AP000781.1, CRYAB, IFNAR1, ARF4, TSACC, EDEM1, TSGA13, DST, ZNF436, SCFD1, AC011586.1, ZNF302, SLC35D1, KRTCAP2,
TMEM232, GRIPAP1, DCUN1D1, STAM-DT, ANP32B, UBN1, AREG, HLA-DQB1, RPGRIP1L, LRRK2, TOMM70, SMIM47, ENSG00000176933, ENSG00000177337, SYNGR1, TYW1, NOP2, BPI, SNAPC3, ENSG00000228782, SPAG9, ENSG00000256262, CRYZL1, PDCD6IP, RPS16,
EIF4A2, AP001496.1, ARRB2, ZNF793-AS1, POMP, GPR155, IQCC, ACTL6A, PLA2G4A, OSER1, ZNF525, LINC02684, KCTD21, LINC00351, RNU6-40P, ZNF544, MIR205HG, ADAMTS14, ENSG00000236519, PSTPIP2, PEX6, DCLK2, CEP112, LARP1B, KAT2B,
TM9SF1, ZNF561, ZBTB37, ENSG00000271855, CD82, ZFP36, PTPRE, LINC02831, NCKAP1, APPL2, ATP6V0E2, CENATAC, WBP4, ENSG00000226441, MAFG-AS1, ODC1, VPREB3, TOMM5, TYW3, ENSG00000257252, DNTTIP1, ITK, ENSG00000139323, SEC24C, ENSG00000278922,
MEX3B, TRAJ28, LINC00886, SCAT2, ANKRD44, TTC21A, PGM1, AC008115.3, TMCO1, AC011468.5, GALE, ZDHHC14, LOC100419318, GPR65, LINS1, PRAMENP, PDHX, MIR3667HG, MAP3K2, ATP5PF, APCDD1L-DT, SLC38A2-AS1, OVOL3, RDX, TMEM167B-DT,
ENSG00000262352, SMPD4, HPS6, CCNT1, ENSG00000259316, ENSG00000249372, ACSM3, SRSF7, GMEB1, LRPPRC, ENSG00000259053, TK1, ENSG00000259205, APBB3, SEPTIN11, CCDC40, LRRC45, ABCB7, CALM3, RBM28, NR1D1, ZNF865, APPL1, EIF3A, CCNJ,
CATSPERG, DEUP1, SMDT1, TRAJ59, ZNF226, ENSG00000248019, CENPN, FO704657.1, ACOT13, RPS10-NUDT3, SIK2, RUFY2, AHSA2P, AC015849.2, CASP8AP2, TRAPPC2, DERL1, AC108863.2, CTHRC1, CROCCP2, COX6C, MIR6090, CADPS, AC112721.2, FXR2,
ZDHHC20P1, CPEB3, CBLL1, MYBPC1, ZFP91, FAM53B, POMK, BBS4, NKRF, EARS2, SLC22A4, MBTPS2, ENSG00000215067, RPF2, LMAN1, AC010325.2, LBR, CDKL2, SIAH2, CDCA7, LRRC37A5P, MDGA1, PELI2, RNU6-244P, THOC7,
DCUN1D4, TSTD3, TRIM59, SDCBP2-AS1, SEPTIN1, TCOF1, RFXANK, IPO9-AS1, RPL8, RPS6KA3, HTT, ENSG00000235189, SYNE3-AS1, CCL4, GK5, SMARCD3, PARP1, CTDSP2, LYZ, AC125494.1, CFL2, LCDR, AC012615.1, DIAPH2-AS1, PHF20L1,
ADORA3, CLN3, LOC100996660, TRAF3IP2, TGILR, PIR, HSPE1-MOB4, BTRC, TFPI2, UBXN8, ZNF300, AC092720.1, RPS19BP1, OTUD6B-AS1, IDH3B, AC013726.1, WSB2, SLC7A2, AC091045.1, LINC00452, ABHD2, LINC00327, ENSG00000267519, ENSG00000234625, MBOAT7,
C19orf44, GPR141, LOC124900372, PDCD2, ENSG00000245281, ENSG00000064489, CFL1P1, EXO1, LOC124905119, ENSG00000272931, SUCLA2, ZNF816-ZNF321P, ZNF230, RPS28, WIPI2, STK24, FBXL12, WDR47, ENSG00000249846, PEMT, TMTC2, ENSG00000266501, LARP4, SRGAP3, LRRC1,
HDLBP, TZMP1, RPS20, LMBR1L, GALNT12, MSR1, AKNA, AKAP1, ATOH8, SPG21, GPA33, SETDB1, POLR2L, GSTA4, ENSG00000226133, CORO1A, AKIRIN1, FRS3, TOM1L2, ENSG00000267654, TMEM154, MTRF1, LPCAT3, RAB27A, LINC02987,
MYO1F, CD247, PDGFB, GAS7, STAM2, PEAK3, RPAIN, DEDD, DANCR, SDC1, UBASH3B, WDR55, LOC100271832, SDAD1P1, CNOT2, TSN, GLIS1, ENSG00000278863, ENSG00000266913, H2AC7, MIR6825, UBIAD1, RER1, VDR, ENSG00000231392,
DNAJB5, P2RY6, SMAD2, ENSG00000243022, BDH1, RPS25, SDF2, PIP4P2, MTMR8, ZNF692-DT, ENSG00000232963, CD68, PHC3, ZNF627, ENSG00000229539, DLD, CUL4B, STX16-NPEPL1, RPP21, GRHPR, HLA-F-AS1, RNFT2, CCR3, AIP, ENSG00000258256,
CDK10, TSTD2, ATRAID, CAMP, REEP5, NARS2, ZEB2-AS1, AL449423.1, CASP7, MOSPD3, ILF3-DT, ENSG00000232603, KLF6, FBRSL1, ATP6V1FP2, ZBTB35, SEPTIN7P6, TIMM23B, SH2D4B, KLC4, PARP6, ENSG00000233246, ACAD10, INTS12, EGR3,
ZNF658, ENSG00000224616, RNU6-588P, GABBR1, IDS, AC012313.9, TVP23A, MOCS3, STAT4-AS1, PJA1, AP001178.1, AC074344.2, GPR108, ZNF449, LOC124904687, LGALSL, SNX27, ANP32E, IKBKE, EYS, PPP2CA, YWHAH, LOC101928893, ENSG00000257657, ENSG00000229922,
IQSEC1, AP004609.3, AC026785.3, FOXC1, LAPTM5, CD320, SMAP2, ENSG00000279340, ENSG00000282718, ZNF527, LPCAT4, NBEAL1, GGCT, SQSTM1, ENSG00000248202, LINC01911, ENSG00000230555, DHX9, EIF1AY, ILRUN, THBS3-AS1, GMDS-DT, ENSG00000272762, CLCN4, RNA5SP453,
TAPT1, PCLAF, MTOR, MIR3681HG, MCTS1, BPGM, COCH, TIA1, MT-TL2, STIM2, ENSG00000280359, RABGAP1L-DT, RN7SL692P, LINC02579, CBFA2T3, IRS2, RND1, DNAJC16, CHORDC1, ENSG00000279901, ERMAP, NAA40, FUT6, GCC2-AS1, ENSG00000169084,
ST7-OT4, PSAP, ENSG00000261864, ZNF567, ENSG00000267737, IGLL1, C10orf95-AS1, NOS3, PRPS1, ENSG00000273106, PPP3CB-AS1, UBQLN3, IGKV1D-43, LMBR1, MKNK2, ANKRD11, CREM, KCTD21-AS1, MBNL3, IFI30, ENSG00000283430, ZNF575, HSPA4, MGAT3, ACTN4,
AP001160.2, BAZ2A, COPS8-DT, RNLS, IGLVI-63, ALOX15, ENSG00000251131, FTMT, GRK5, TFCP2, WDR89, RNF115, DOCK7-DT, OR52T1P, FLVCR1, ERCC6L2, PBDC1, EEF1G, ENSG00000204365, AP1S3, ENSG00000223745, RNF103, DUSP19, MYO5B, POLQ,
SLX9, NECAP1, SPRYD4, AC022509.4, CREB3L2-AS1, DRG2, ENSG00000262304, CREBRF, ZNF256, AC092265.1, MAP1B, ZNF696, AIDA, KDM2B, SNORA77B, PDZD8, KDM8, SENP1, TTC16, ACTG1, ARF5, BTNL12P, ENSG00000255139, LOC101927018, NAPEPLD,
RAP2A, SCAMP4, AC009487.3, SNRNP70, PYCARD, GPC1, LRP2BP, SNORA14B, ADSL, AC022081.1, SESN2, IL20RA, C3orf62, TMEM130, ENSG00000279473, MIR6815, TANC2, HNMT, ENSG00000267858, VIM-AS1, WDR73, ENSG00000275942, CCND3, GPR157, PTK6,
TLNRD1, RIGI, TTC24, THUMPD2, TDRD1, PRDM1, RPL38, BAZ2B-AS1, CFAP57, POLI, HSPA9, PACC1, PSMA8, FCAMR, AC087897.2, SYCE1, RN7SL328P, ENSG00000279322, PAFAH1B2, ATP6V1G1, BIRC6, HYI-AS1, AL121759.2, FCHSD2, EIF3E,
AKAP6, ENSG00000213904, ATP8B2, MRPS23, ENSG00000103472, ARL3, SLC35E4, JTB-DT, ENSG00000249360, ARHGAP44, SLEAR, ULBP1, GTF3A, ZBTB34, SRRD, ENSG00000258881, AC087190.2, LHPP, ENSG00000277465, YTHDF3, PRR19, LOC101927259, HCFC1, UBE2S, ENSG00000260498,
INO80E, GORAB-AS1, FAR1, PWWP2A, BCL2A1, ATP8B1-AS1, C22orf23, ZPBP2, AC068189.1, TMEM33, SLC16A3, YAP1P1, MAGI2-AS3, CCNB1IP1, PRAF2, CCDC117, C2CD2, GTF2IP12, RAB9A, AC009093.2, AL592166.1, AC034102.3, RPL7A, ZNF362, SLC22A23,
AP003555.1, CENPM, LINC00652, SEMA4A, HOXA2, ENSG00000267642, VCP, ENSG00000282199, NCF2, OLA1, IL6ST-DT, ARL1, ENSG00000230658, AMN1-AS1, ZNF441, MRPS18B, ANXA11, SERBP1, TFPI, AC004691.1, AMZ2P1, AC093512.1, BLTP2, YTHDC1, CHAC1,
MYEF2, HCAR3, AK2, NFAM1, ZNF239, ETS2, SPA17, DPM1, NR2F1, RAB14, REXO2, PHAX, SPPL2B, GNRHR2, SNORD55, ZNF397, PRICKLE3, UBL7, ZNF558, TSPAN14, ENSG00000269859, RNU6-1276P, TFDP2, PLA1A, ALDH5A1,
TRAPPC11, WDR5B-DT, ENSG00000248682, PSMD6, LAMTOR1, NDST2, ANKRD13B, KAT14, NDFIP2, SPART-AS1, LOC124904917, LRRFIP1, NDUFB4, ENSG00000227835, FASTKD4, ASCC2, NUP50, SFXN1, GRIN2A, LBHD2, ENSG00000256372, CCDC15, CFAP36, HMGB1, TSNAX-DT,
LTA, MAN2B2, ZNF48, RSL24D1, MCM5, RN7SL820P, ENSG00000233509, ATL1, OR10AE3P, AC009570.1, ENSG00000257221, RNU6-1110P, ECT2, ZMYM6, SNRPA, NDUFB2-AS1, CLCF1, TEAD2, ENSG00000255432, POLR3F, MICOS13, RNF185, MIX23, ENSG00000231793, MAP1S,
CWC22, SLC10A3, SNX12, NSFL1C, WDHD1, CENPL, SNX11, TAS2R1, NT5E, OXSR1, ENSG00000271430, ENSG00000232486, ASXL1, IGLVI-68, ENSG00000221514, BBX, IFI44L, AMN1, TTLL2, HMGB3P22, AC009118.2, KCNQ1, PLPPR2, RAB6A, AC073263.2,
NAT10, TEPSIN, RNU6-735P, ENSG00000248996, SH2D6, CTNS, LINC02126, ANKRD42, SPATA12, ZNF574, XRCC2, RNU2-17P, MIR3150BHG, MXD1, TNS1, MPP3, BMS1, RPH3A, KLHDC3, AC242426.2, ZCCHC7, ARPC3, ULK2, RPL37A, ENSG00000267530,
RNPS1, ENSG00000144455, SPIN1, PARD6A, ENSG00000126861, SMARCD1, CYSLTR2, DENND5B-AS1, RNPC3, DNAJB2, ENSG00000212555, RUNX1T1, LINC00972, TRMT1, IL18BP, DNM1L, NUP153, FAM151B, ENSG00000263709, TRAK1, ZBTB26, NDOR1, CD34, AC103591.3, WHAMM,
TELO2, TPD52L2, ADPRS, LINC02889, MTPN, ABHD5, PRDM4, BMPR2, EPN1, SLC29A1, MIR155HG, PWWP3A, PTPRN, GABARAP, CCDC102A, PFDN4, ZNF281, ATXN2-AS, TIPARP, MAP1LC3B2, ENSG00000257921, SLC25A22, ACAA1, NPHP4, AC092435.1,
MTX3, PEX11B, GABPA, IGSF6, GRPEL2, DHODH, VEZT, CHP1, SELL, ENSG00000204860, FDPS, C1orf74, PIK3C3, ANK3, INPP5D, RHBDF2, RPS4XP16, ZNF687, EFNA5, LINC02518, ACY1, RNU6-454P, MIR760, NHSL1, B4GALT1
